RPRD1A
Homo sapiens, Harmonizome dataset Pathway Commons Protein-Protein Interactions

regulation of nuclear pre-mRNA domain containing 1A. This gene encodes a cell-cycle and transcription regulatory protein. The encoded protein interacts with the cell cycle inhibitor cyclin-dependent kinase 4 inhibitor B and may function as a negative regulator of G(1)/S phase progression. This protein also forms homo- and hetrodimers with the protein, regulation of nuclear pre-mRNA domain-containing protein 1B, to form a scaffold that interacts with the C-terminal domain of RNA polymerase II subunit B1 and regulates several aspects of transcription. Alternate splicing results in multiple transcript variants. A pseudogene of this gene is found on chromosome 16. [provided by RefSeq, Dec 2014] (NCBI Entrez Gene Database, 55197)

Link: http://www.ncbi.nlm.nih.gov/gene/55197
Set type: interacting protein
Association: protein-protein associations from low-throughput or high-throughput protein-protein interaction data
Measurement: association by data aggregation

Genes (194):
RBFOX2, CFL1, ACTR2, RCBTB1, RPS28, SRP9, GSTP1, THOC2, SURF2, ZNF768, RPS7, SNAP29, MSANTD4, MSX1, TNPO1, SERPINE1, ASH2L, RIOK2, ABL1, GIPC1, TNPO2, TMPO, ARL8B, ANAPC10, PRC1,
MAZ, ELAVL1, TMED10, AP3B1, RBM39, GSTK1, COL1A1, HNRNPA1, PPIL1, FNTB, TTLL12, RPS10, HEY1, RPL30, PARP6, PDCD7, COX5B, HIKESHI, FIS1, HSP90AA1, BACH1, CCDC59, ARL1, CSE1L, TNRC6C,
WWOX, SEC16A, CDC23, H1-3, CDC42, TP53, RAN, CPSF6, RAB10, GCN1, TERF2, NACA, UPF1, WDR48, SEC24B, CLASP1, RPL38, SNRNP35, SNRPA, MZT2B, MAP7D2, DES, LSM14A, PTBP3, UPF2,
NEFM, RPS11, HMGB1, RAB23, NPLOC4, DYNLL2, TIA1, ASF1A, IER3IP1, CNOT12, UBC, PLS3, RER1, HOXB9, YWHAZ, ACTR1A, SACK1D, SSBP1, SMARCA5, TAF15, RAE1, RPS4X, SNX3, SRP19, RPL11,
LDHB, MED30, KDM1A, ANKMY2, CAD, POLR2A, MARCKS, ESS2, MCMBP, PLIN3, NUP155, MYL12A, TRIM33, FIP1L1, TXN, GATAD2A, SF3B5, TIMM44, SMARCB1, PDCD6, SEPTIN9, TF, CDK2, XPO5, CAMSAP3,
CHAF1A, CTPS1, NCOR1, DAZAP1, GFAP, HOXA9, VAT1, BCAR3, HSF1, BCAS2, TUBB, HOXC9, RPS14, SNRPE, TFCP2, PRPF31, DNAJC9, PRPF19, TUBA1C, RAC3, ANXA2, MARK2, BCL7C, RPS19BP1, YIPF1,
SSRP1, TUBA1A, NUP50, RAB8B, BET1, LSM2, ALYREF, CEP55, DNAJA2, WDR41, HMMR, XPO1, ZMAT5, SKA3, MKI67, HOXC8, CUL2, RPL35A, GNL3L, RNPC3, SUMO2, KLF16, RPS27, MYH10, YKT6,
COA5, ARCN1, RABAC1, LENG1, RAB1A, IPO5, PRMT1, CELF2, BRCA1, TOPBP1, TARDBP, GTSE1, MED8, SRI, STAT5B, FLYWCH1, TRIP11, MYL6, C1orf35
